# TG(24:1(15Z)/22:2(13Z,16Z)/22:5(7Z,10Z,13Z,16Z,19Z))

Organism: Homo sapiens
Source: Harmonizome dataset HMDB Metabolites of Enzymes
Set type: metabolite
Association: protein-metabolite associations by manual literature curation
Measurement: association by literature curation

Genes (34):
APOA1, APOA4, APOA5, APOB, APOC3, APOE, CD36, CEL, CES1, CETP, CPT1A, CPT1B, CPT2, DGAT1, DGAT2, LIPA, LIPC, LIPE, LIPF, LIPG, LPL, MGLL, MOGAT1, MOGAT2, MOGAT3,
MTTP, P4HB, PLB1, PNLIP, PNLIPRP1, PNLIPRP2, PNPLA3, PNPLA4, SLC27A1

Link: http://www.hmdb.ca/metabolites/HMDB52250
